GO term: response to food
Species: Rattus norvegicus
Database: Gene Ontology annotations
Description: Any process that results in a change in state or activity of a cell or an organism (in terms of movement, secretion, enzyme production, gene expression, etc.) as a result of a food stimulus; food is anything which, when taken into the body, serves to nourish or build up the tissues or to supply body heat.
Identifier: GO:0032094
Parent terms: is a response to nutrient levels; is a response to chemical
Child terms with annotated genes: cellular response to food (1)
Aspect: biological process
Evidence codes: IBA biological aspect of ancestor; IEA electronic annotation; IEP expression pattern; ISO sequence orthology; ISS sequence or structural similarity; TAS traceable author statement

Genes annotated directly (30):
- Cartpt (CART prepropeptide): involved in, IEP PMID:32049029
- Apoa4 (apolipoprotein A4): involved in, TAS PMID:15059955
- Slc16a1 (solute carrier family 16 member 1): involved in, IEA; ISO
- Hsd11b2 (hydroxysteroid 11-beta dehydrogenase 2): involved in, IEP PMID:18548384
- Trip10 (thyroid hormone receptor interactor 10): involved in, IEP PMID:18388891
- Bdnf (brain-derived neurotrophic factor): involved in, IEP PMID:12770552
- Ghr (growth hormone receptor): involved in, IEP PMID:17634149
- Si (sucrase-isomaltase): involved in, IEP PMID:3287954; IEP PMID:4052022
- Insr (insulin receptor): involved in, IEP PMID:19880292
- Oprm1 (opioid receptor, mu 1): involved in, IEP PMID:19301417
- Plec (plectin): involved in, ISO
- Drd1 (dopamine receptor D1): involved in, IEP PMID:20875839
- Bcl10 (BCL10, immune signaling adaptor): involved in, ISS (has input lambda-carrageenan; occurs in colon epithelial cell); IEA; ISO
- G6pd (glucose-6-phosphate dehydrogenase): involved in, IEP PMID:19076169
- Pnliprp2 (pancreatic lipase related protein 2): involved in, IEP PMID:17936733
- Cps1 (carbamoyl-phosphate synthase 1): involved in, IEP PMID:15481768
- Cyp1a1 (cytochrome P450, family 1, subfamily a, polypeptide 1): involved in, IEP PMID:15740081; IEP PMID:17673347
- Oxt (oxytocin/neurophysin I prepropeptide): involved in, IEP PMID:18832082; ISS
- Socs3 (suppressor of cytokine signaling 3): involved in, IEP PMID:12163036
- Ntsr1 (neurotensin receptor 1): involved in, IEP PMID:27765644
- Srebf1 (sterol regulatory element binding transcription factor 1): involved in, IEP PMID:19357831
- Pparg (peroxisome proliferator-activated receptor gamma): involved in, ISO
- Ahi1 (Abelson helper integration site 1): involved in, IEP PMID:19819228
- Pdxkl1 (pyridoxal kinase like 1): involved in, IEP PMID:10204830
- G6pc1 (glucose-6-phosphatase catalytic subunit 1): involved in, IEP PMID:14988444; IEP PMID:17158265
- Gast (gastrin): involved in, IBA
- Mpo (myeloperoxidase): involved in, IEP PMID:15788232
- Pdxk (pyridoxal kinase): involved in, IEP PMID:10204830
- Ctrb1 (chymotrypsinogen B1): involved in, IEP PMID:1709673
- Clps (colipase): involved in, IEP PMID:17936733

Genes annotated directly: acts upstream of or within, ISO (22):
Akt1, Alkal1, Alkal2, Atn1, Blvra, Chrna7, Comt, Etnppl, Fabp1, Fabp2, Gh1, Ghrh, Ghsr, Gpr180, Gpr82, Mc4r, Mfsd11, Scnn1b, Slc25a25, Slc61a1, Tmem126b, Tmem135

Further genes annotated to more specific terms (1):
Trpa1
